GO term: negative regulation of myoblast fusion
Species: Rattus norvegicus
Database: Gene Ontology annotations
Description: Any process that stops, prevents or reduces the frequency, rate or extent of myoblast fusion.
Identifier: GO:1901740
Synonyms: down regulation of myoblast fusion; down-regulation of myoblast fusion; downregulation of myoblast fusion
Parent terms: is a negative regulation of syncytium formation by plasma membrane fusion; is a regulation of myoblast fusion
Regulates: negatively regulates myoblast fusion
Aspect: biological process
Evidence codes: IEA electronic annotation; ISO sequence orthology

Genes annotated directly (4):
- Cflar (CASP8 and FADD-like apoptosis regulator): involved in, IEA; ISO
- Cxcl10 (C-X-C motif chemokine ligand 10): acts upstream of or within, ISO
- Il36g (interleukin 36, gamma): acts upstream of or within, ISO
- Tmem182 (transmembrane protein 182): involved in, ISO
